GO term: endosome fission
Species: Dictyostelium discoideum
Database: Gene Ontology annotations
Description: The process by which early and late endosomes undergo budding and fission reactions that separate regions destined for lysosomal degradation from carriers to be recycled to the plasma membrane.
Identifier: GO:0140285
Parent terms: is a organelle fission
Aspect: biological process
Evidence codes: IBA biological aspect of ancestor; IMP mutant phenotype

Genes annotated directly (1):
- DDB_G0288569 (hypothetical protein): acts upstream of or within, IMP PMID:30061306 | involved in, IBA
